negative regulation of aldosterone biosynthetic process
Homo sapiens, miEAA, miRPathDB GO Biological process mature

microRNAs (4):
hsa-miR-4690-5p, hsa-miR-4799-5p, hsa-miR-125b-5p, hsa-miR-505-3p
